regulation of MAPK cascade (GO:0043408)
Caenorhabditis elegans, WormEnrichr library Coexpression Predicted GO Biological Process 2018

Set type: genes predicted for the term from their co-expression with genes already linked to it

Genes (156):
hda-4, unc-79, F43B10.1, lin-59, lin-18, tom-1, cccp-1, gtl-1, sma-9, deb-1, cca-1, mlk-1, unc-68, egl-8, lgc-50, dop-5, pgp-10, sta-2, frm-1, egl-10, Y42A5A.1, F54D1.6, unc-53, unc-41, unc-9,
syx-2, qui-1, gap-1, camt-1, sem-4, gcy-28, bug-1, hlh-11, kin-1, unc-10, kin-36, sulp-8, pat-12, avr-15, let-756, ceh-18, tag-180, cka-2, unc-73, hlh-30, aat-5, tax-6, unc-105, egl-44, kin-2,
bar-1, snf-11, mgl-2, lfe-2, avr-14, twk-8, tpa-1, pac-1, unc-36, vhp-1, dlk-1, slo-1, ras-1, atgp-1, lin-14, sma-10, snf-3, uig-1, dep-1, pde-4, C01C4.3, gpa-17, mca-2, syd-1, F41C3.8,
kcc-2, olrn-1, vha-5, frm-3, kin-29, unc-104, lin-2, acy-3, saeg-1, ZC190.4, lat-2, nhr-3, gid-2, ist-1, unc-16, exc-7, ipp-5, myo-1, cpna-5, mef-2, aex-3, unc-80, pde-1, unc-14, egl-15,
jph-1, F21D12.3, ace-2, plx-2, jun-1, unc-13, lgc-39, plc-1, ncr-1, snf-12, mrp-2, soc-2, twk-18, rbf-1, kgb-1, che-12, unc-82, fut-8, unc-2, pat-2, gpcp-1, unc-103, ckr-2, hif-1, svh-5,
exc-5, eff-1, jnk-1, nhl-1, feh-1, unc-49, nlg-1, gsa-1, pdfr-1, gar-3, ccch-1, dyc-1, abts-3, che-3, tat-2, slo-2, mdl-1, unc-96, mrp-1, sad-1, acy-1, unc-43, gbb-1, sol-1, tni-4,
clip-1, ace-1, tmc-1, eps-8, egl-19, unc-83
